# nucleoside phosphate biosynthetic process

Organism: Homo sapiens
Source: Harmonizome dataset GO Biological Process Annotations 2025
Set type: biological process
Association: gene-biological process associations from curated gene annotations
Measurement: association by literature curation

The chemical reactions and pathways resulting in the formation of a nucleoside phosphate. (Gene Ontology, GO_1901293)

Genes (20):
- NME2 (NME/NM23 nucleoside diphosphate kinase 2)
- SOAT1 (sterol O-acyltransferase 1)
- ACOT7 (acyl-CoA thioesterase 7)
- NMNAT1 (nicotinamide nucleotide adenylyltransferase 1)
- PPCS (phosphopantothenoylcysteine synthetase)
- PPY (pancreatic polypeptide)
- AK3 (adenylate kinase 3)
- PANK1 (pantothenate kinase 1)
- DCK (deoxycytidine kinase)
- PANK2 (pantothenate kinase 2)
- DCAKD (dephospho-CoA kinase domain containing)
- PANK3 (pantothenate kinase 3)
- COASY (Coenzyme A synthase)
- NME3 (NME/NM23 nucleoside diphosphate kinase 3)
- AK4 (adenylate kinase 4)
- PCDHB16 (protocadherin beta 16)
- NMNAT3 (nicotinamide nucleotide adenylyltransferase 3)
- PANK4 (pantothenate kinase 4 (inactive))
- NMNAT2 (nicotinamide nucleotide adenylyltransferase 2)
- PPCDC (phosphopantothenoylcysteine decarboxylase)

Link: http://amigo.geneontology.org/amigo/term/GO:1901293
